microRNA set: GO0042490 mechanoreceptor differentiation
Species: Mus musculus
Database: miEAA, miRWalk GO mature

microRNAs (15):
- mmu-let-7d-5p
- mmu-miR-124-3p
- mmu-miR-149-5p
- mmu-miR-15a-5p
- mmu-miR-181a-5p
- mmu-miR-206-3p
- mmu-miR-223-3p
- mmu-miR-30a-5p
- mmu-miR-30d-5p
- mmu-miR-324-3p
- mmu-miR-340-5p
- mmu-miR-34b-5p
- mmu-miR-381-3p
- mmu-miR-495-3p
- mmu-miR-7b-5p
